GO term: GPI anchored protein biosynthesis
Species: Danio rerio
Database: Gene Ontology annotations
Description: Any process leading to the post-translational modification of a protein with a GPI anchor to achieve full functional capacity of the protein.
Identifier: GO:0180046
Parent terms: is a protein maturation
Child terms with annotated genes: GPI anchor biosynthetic process (15); attachment of GPI anchor to protein (2); GPI anchor remodelling (3)
Aspect: biological process
Evidence codes: IBA biological aspect of ancestor

Genes annotated directly (1):
- pgap3 (post-GPI attachment to proteins phospholipase 3): involved in, IBA

Further genes annotated to more specific terms (16):
- mppe1 (metallophosphoesterase 1)
- pigp (phosphatidylinositol glycan anchor biosynthesis, class P)
- pigl (phosphatidylinositol glycan anchor biosynthesis, class L)
- pigm (phosphatidylinositol glycan anchor biosynthesis, class M)
- piga (phosphatidylinositol glycan anchor biosynthesis, class A)
- pigx (phosphatidylinositol glycan anchor biosynthesis, class X)
- pigw (phosphatidylinositol glycan anchor biosynthesis, class W)
- pigt (phosphatidylinositol glycan anchor biosynthesis, class T)
- pigo (phosphatidylinositol glycan anchor biosynthesis, class O)
- slc30a5 (solute carrier family 30 member 5)
- pigg (phosphatidylinositol glycan anchor biosynthesis class G (EMM blood group))
- pign (phosphatidylinositol glycan anchor biosynthesis, class N)
- pgap2 (post-GPI attachment to proteins 2)
- pigv (phosphatidylinositol glycan anchor biosynthesis, class V)
- gpaa1 (glycosylphosphatidylinositol anchor attachment 1)
- pigb (phosphatidylinositol glycan anchor biosynthesis, class B)
